Organism: Macaca mulatta
Source: Gene Ontology annotations
Aspect: molecular function
Evidence codes: IBA biological aspect of ancestor; IEA electronic annotation

Genes annotated directly (1):
- FUT8 (fucosyltransferase 8): enables, IBA; IEA

GO term: alpha-(1->6)-fucosyltransferase activity
Catalysis of the transfer of an L-fucosyl group from GDP-beta-L-fucose to an acceptor molecule to form an alpha-(1->6) linkage.
Identifier: GO:0046921
Synonyms: alpha(1,6)-fucosyltransferase activity; alpha-(1,6)-fucosyltransferase activity; alpha-1,6-fucosyltransferase activity
Parent terms: is a fucosyltransferase activity
Child terms with annotated genes: glycoprotein 6-alpha-L-fucosyltransferase activity (1)
